Organism: Homo sapiens
Source: Alliance of Genome Resources disease annotations
Evidence codes: IAGP association of genotype and phenotype; IDA direct assay; IEA electronic annotation; IEP expression pattern; IMP mutant phenotype

Associated genes (17):
- KIT (KIT proto-oncogene, receptor tyrosine kinase): marker, IEP PMID:18028988
- FSHR (follicle stimulating hormone receptor): marker, IEP PMID:11994539
- SGK1 (serum/glucocorticoid regulated kinase 1): marker, IEP PMID:11994539
- ST14 (ST14 transmembrane serine protease matriptase): marker, IEP PMID:16439987
- AMH (anti-Mullerian hormone): marker, IEP PMID:19359032
- PTGS2 (prostaglandin-endoperoxide synthase 2): marker, IEP PMID:11994539
- CTNNB1 (catenin beta 1): implicated via orthology, IEA based on Ctnnb1 (Mmu)
- VEGFA (vascular endothelial growth factor A): implicated, IMP PMID:19524286
- MGMT (O-6-methylguanine-DNA methyltransferase): implicated, IAGP PMID:14970867
- FHIT (fragile histidine triad diadenosine triphosphatase): implicated, IDA PMID:15574200
- CDKN2A (cyclin dependent kinase inhibitor 2A): marker, IEP PMID:12203782
- FOXL2 (forkhead box L2): implicated via orthology, IEA based on Foxl2 (Mmu)
- LHCGR (luteinizing hormone/choriogonadotropin receptor): marker, IEP PMID:11994539
- CDKN2B (cyclin dependent kinase inhibitor 2B): marker, IEP PMID:12203782
- CCND2 (cyclin D2): marker, IEP PMID:11994539
- FANCF (FA complementation group F): implicated, IDA PMID:15574200
- PRKAR2B (protein kinase cAMP-dependent type II regulatory subunit beta): marker, IEP PMID:11994539

Disease: granulosa cell tumor
A sex cord-gonadal stromal tumor that has material basis in granulosa cells and arises from the sex cord stroma.
Identifier: DOID:2999
Synonyms: cancer of granulosa cells; Granulosa Cell Cancer; Granulosa Cell Cancers; granulosa cell neoplasm; Granulosa Cells Cancer; Granulosa Cells Cancers
Parent terms: is a sex cord-gonadal stromal tumor; is a ovarian cancer
